# granulosa cell tumor

Organism: Danio rerio
Source: Alliance of Genome Resources disease annotations
Evidence codes: IEA electronic annotation

A sex cord-gonadal stromal tumor that has material basis in granulosa cells and arises from the sex cord stroma.

Associated genes (22):
- foxl2a (forkhead box L2a): implicated via orthology, IEA based on Foxl2 (Mmu)
- cdkn2 (cyclin dependent kinase inhibitor 2): marker via orthology, IEA based on CDKN2A (Hsa), CDKN2B (Hsa)
- foxl2b (forkhead box L2b): implicated via orthology, IEA based on Foxl2 (Mmu)
- ctnnb1 (catenin beta 1): implicated via orthology, IEA based on Ctnnb1 (Mmu)
- fancf (FA complementation group F): implicated via orthology, IEA based on FANCF (Hsa)
- vegfab (vascular endothelial growth factor Ab): implicated via orthology, IEA based on VEGFA (Hsa)
- ccnd2b (cyclin D2, b): marker via orthology, IEA based on CCND2 (Hsa)
- vegfaa (vascular endothelial growth factor Aa): implicated via orthology, IEA based on VEGFA (Hsa)
- st14b (ST14 transmembrane serine protease matriptase b): marker via orthology, IEA based on ST14 (Hsa)
- sgk1 (serum/glucocorticoid regulated kinase 1): marker via orthology, IEA based on SGK1 (Hsa)
- lhcgr (luteinizing hormone/choriogonadotropin receptor): marker via orthology, IEA based on LHCGR (Hsa)
- kitb (KIT proto-oncogene, receptor tyrosine kinase b): marker via orthology, IEA based on KIT (Hsa)
- ctnnb2 (catenin, beta 2): implicated via orthology, IEA based on Ctnnb1 (Mmu)
- fshr (follicle stimulating hormone receptor): marker via orthology, IEA based on FSHR (Hsa)
- mgmt (O-6-methylguanine-DNA methyltransferase): implicated via orthology, IEA based on MGMT (Hsa)
- st14a (ST14 transmembrane serine protease matriptase a): marker via orthology, IEA based on ST14 (Hsa)
- ptgs2a (prostaglandin-endoperoxide synthase 2a): marker via orthology, IEA based on PTGS2 (Hsa)
- ptgs2b (prostaglandin-endoperoxide synthase 2b): marker via orthology, IEA based on PTGS2 (Hsa)
- amh (anti-Mullerian hormone): marker via orthology, IEA based on AMH (Hsa)
- kita (KIT proto-oncogene, receptor tyrosine kinase a): marker via orthology, IEA based on KIT (Hsa)
- fhit (fragile histidine triad diadenosine triphosphatase): implicated via orthology, IEA based on FHIT (Hsa)
- ccnd2a (cyclin D2, a): marker via orthology, IEA based on CCND2 (Hsa)

Identifier: DOID:2999
Synonyms: cancer of granulosa cells; Granulosa Cell Cancer; Granulosa Cell Cancers; granulosa cell neoplasm; Granulosa Cells Cancer; Granulosa Cells Cancers
Parent terms: is a sex cord-gonadal stromal tumor; is a ovarian cancer
